# hemoglobin metabolic process

Organism: Homo sapiens
Source: Gene Ontology annotations
Aspect: biological process
Evidence codes: IDA direct assay; NAS non-traceable author statement

The chemical reactions and pathways involving hemoglobin, including its uptake and utilization.

Genes annotated directly (2):
- AHSP (alpha hemoglobin stabilizing protein): involved in, NAS PMID:12066189
- AMBP (alpha-1-microglobulin/bikunin precursor): involved in, IDA PMID:15683711

Further genes annotated to more specific terms (4):
- INHA (inhibin subunit alpha)
- INHBA (inhibin subunit beta A)
- ALAS2 (5'-aminolevulinate synthase 2)
- ALAS1 (5'-aminolevulinate synthase 1)

Identifier: GO:0020027
Synonyms: haemoglobin metabolic process; haemoglobin metabolism; hemoglobin metabolism
Parent terms: is a protein metabolic process
Child terms with annotated genes: hemoglobin biosynthetic process (4)
